caudate nucleus
Homo sapiens, TISSUES (Jensen lab), knowledge channel; confidence from 1 to 5

One of the centrally-located portions of the brain affected by Huntington's Disease. Speech and swallowing problems arise when this region and another region called the putamen are affected.

Identifier: BTO:0000211
Parent terms: part of neostriatum; part of corpus striatum
Aspect: BrendaTissueOBO

Genes annotated directly: confidence 4, UniProtKB-RC (118):
ACSF2, AIDA, AIFM3, ALDH7A1, AP1S1, APBB1, ARHGEF33, ARL8A, BTN2A2, C1orf35, CACNG4, CCDC77, CFAP52, CHN2, CHP2, CLEC18A, COPZ1, CWF19L1, CYB561, CYP46A1, DEAF1, DKFZP761J1410, DNALI1, ECEL1, EHHADH,
ENO2, EPOR, EVI2A, FARS2, FDXR, FOXRED1, GDPD2, GLTP, GNA14, GRID1, H3C1, H3C10, H3C11, H3C12, H3C2, H3C3, H3C4, H3C6, H3C7, H3C8, HAP1, HARS1, HEBP1, HMBOX1, HOXA10,
HOXD1, HS3ST5, HTT, IMP4, JAKMIP1, KCNIP3, KCTD1, LAMP5, LINC03122, MAPK10, MCAT, METTL24, MFRP, MRFAP1, MRPL10, NDEL1, NFIC, NME9, NR2E1, NYAP1, P2RY13, PCCB, PEX10, PNKD, PNPLA5,
PPFIA2, PRCC, PRPF40B, PSMC6, PTGES3, PTGS1, RAB4A, RALB, RAP2C, REM1, RERG, RGS14, RLBP1, RPS6KA5, RUNDC3A, S100A1, S1PR3, SCG2, SCP2, SIRPB1, SLC14A1, SLC22A1, SLC25A12, SLC39A12, SLC4A8,
SMOC1, SPOCK3, SQSTM1, SRSF2, STMN4, SYT5, THEMIS, TMEM128, TMEM165, TMEM185B, TOB1, TSNAX, TSPAN14, TUBA8, UBE2G1, USP39, YWHAE, ZNF133
